Organism: Homo sapiens
Source: Enrichr library DisGeNET
Set type: genes associated with a disease
Resource: https://www.disgenet.org

Genes (1143):
KHDRBS1, KAT2B, MAPK3, EP300, EPAS1, LINC01194, PTEN, MBD2, PTCH1, DCK, IFNA2, SOCS1, CARD10, HDAC8, COMMD3-BMI1, BCL2, HOTAIR, STS, SOX9, MLH3, PRC1, SLC6A2, ANKFY1, CALD1, LRIG1,
NOTCH1, KRAS, CCL22, SLC16A3, NELL2, PPARA, ATF3, SMYD3, KAT7, CYP3A4, SYN3, MDK, DAPK1, LIN28A, HMGA2, CAV1, CD40, PENK, TWIST1, HSPA1A, S100A7, USP7, MYCL, ESCO1, GGN,
MMP7, CSTP1, NME1, CYP1A1, HNRNPK, ALDH1A3, DCN, OGG1, AATBC, EOMES, BCL2L1, MDM4, ASAP1, BAP1, BCL2A1, MTA2, CFLAR, ANPEP, IGSF21, AKT3, NR1H2, ZNF189, PDGFRA, YJEFN3, RRM2,
CD46, MCAT, HIF1A-AS2, EIF4G2, DOC2A, MLRL, MIR323A, MGMT, RGS4, ABCC3, XPC, RALGPS1, FH, THM, MLXIP, NOS2, PIWIL2, SPARC, FZD4, MIR99A, JARID2, ITGA5, GSTM1, SMC1A, GRB2,
RASA1, MXI1, LIN9, PBOV1, ITPR2, IQGAP1, MIR499A, EDNRB, TGFB1, TNFSF4, BLM, LDHA, GRN, NID2, CASC2, DUXAP10, METTL13, MAD2L1, SCAF11, KDM5B, UNC5A, TACC3, MYDGF, APEX1, PSMB2,
FOXA1, SH3BGRL3, GJB2, NCAN, SOCS7, MEG3, GATA3, SNRNP70, CTNNB1, CHAF1A, KRT5, CSF3, HPSE, FOXQ1, TWSG1, PBK, CCND3, FYN, AGO2, TLR4, HAS1, POU4F2, CLU, ST14, PIK3CB,
H19, HOXB2, BPTF, PDRG1, GPX1, MIR20A, JUN, FOXM1, SDF4, SENP2, PITX2, PRSS3, SLC39A2, FANCC, BSG, MIR144, SFN, MTUS1, HSPA2, CIP2A, RALGAPA2, NR3C1, DICER1, PDCD6, ABO,
HK1, VCAN, MAPKAPK2, CDKN1C, GEMIN4, PDGFRB, TBX2, VEGFA, CETN3, PRSS8, LCP1, IL1B, FEZ1, NKX6-2, CHD5, ANIB1, IGF1R, ETS1, TP53, IFNA1, ISL1, KLF5, EPHX1, MRPL28, TMEM129,
MARCHF8, NTRK1, MIR373, LCN1, MIR379, COMT, CACNA1A, EGR1, CYP1A2, HRAS, MIR155, PPP2R2A, PMF1, MST1R, WNK1, CD82, MT-CYB, LETM1, FABP4, DBN1, NDRG2, CEACAM5, MDC1, TAFAZZIN, FOXO3,
ITGA3, GNL3, UBE2N, GPAA1, PRTN3, ESR2, LCN2, MRC1, UCN, FGFRL1, UGT1A1, EPHB4, XRCC3, NFE2L2, NAMPT, TNKS, FERMT2, MIR221, PLAU, RAD23B, MIR1244-1, TBX3, GLB1, MMP12, RAF1,
SDHB, NCSTN, ARHGAP24, CARD16, MIR224, UGT2B7, CDKN2B, CHEK1, ESPL1, PGAM1, GJA1, IL17B, IL17F, GSTO1, BAX, PPARG, SLC2A1, RASSF1, NGFR, MAGEA9, IBSP, CCAR2, SMC1B, AZIN2, MLH1,
MALAT1, GSEC, SLC35A2, BECN1, PCDH17, VGF, ILK, MIR203A, PLG, PPM1B, DDX20, PAK1, LARP6, HIF1A, MIR574, TFPI2, FHIT, AQP3, MED15, EFNA1, KMT2C, GEMIN2, MET, KLHL1, TGFB2,
MSI1, HPGDS, LTBR, CDK4, HSPB2, S100A6, SYCE1L, CERS2, WLS, ATN1, DFFA, AKR1C4, FBXW4, SELENOF, EZH2, GAS1, CEACAM7, MIR141, SLC19A1, MYCN, SFXN1, ITPR1, MT-CO2, PON2, IL6,
AKT1, NEDD4, BLCAP, EDNRA, TCHP, HTC2, MIR370, MAPK15, CYP2D6, PTGS2, ESM1, CYP1B1, GCLC, POTEF, ZEB2-AS1, ESR1, BAD, CTSD, PRKCA, RNH1, CEACAM3, GABPA, PVT1, FASLG, TSC1,
MIR1180, GLI1, PAH, MT2A, TBP, LPAR6, GSTM2, MIR199A2, LTB4R2, DNAAF3, WIF1, GLI2, BCL2L12, CCR5, ING2, NUMA1, MMP2, SHH, PRDM2, MIR24-1, KLF4, TMEFF2, HBEGF, CDH2, MCM5,
ELK1, TERF2, TUG1, RBX1, GGH, MIF, ABCC1, MED19, HSD3B1, HIPK2, IL15, MIR193A, GPRC5A, CYP2C19, YY1AP1, KRT15, RECK, CDKN2A, PCDH8, GSK3B, SLC39A11, RENBP, ARHGAP18, S100A9, NPM1,
CCNB2, WNT6, CHEK2, TIMP2, KRT16, CRYZ, TOP1, MACROH2A1, MIR497, LOX, AR, YBX1, RREB1, EEF1E1, APAF1, ASS1, MIR505, IL17D, TBL2, NOS1, KRT19, IL4R, PCSK1, SLC26A8, ZEB1,
SRC, TP53INP2, GORASP1, MIR23B, WDR5, ATM, PMF1-BGLAP, PRKAA1, PLIN2, PRKAA2, CD163, TYMP, ST6GALNAC1, FGFR3, S100A1, PIK3CD, WNT7B, UTS2R, PRKAB1, CSF2, NOX1, CDK6, IGF2, HYAL1, EBP,
ERCC2, NFATC1, UPK2, FSCN1, CXCR2, MIR708, HSPA1B, PAX2, SLC14A1, APC, TBL1XR1, RAPGEF3, GH1, RBBP8, ANXA1, PBRM1, CCNH, FANCA, MT1E, IFNL2, FPR2, BMI1, HNF4A, BRINP1, FERMT1,
HMGA1, ARHGDIB, EPHA2, GSTP1, ATG2B, MCL1, WNT16, MTR, LIN28B, SNAI1, BRD2, SUB1, UNC5B, TRIO, CHRNA4, RPE65, TIMP3, MIR182, TRPV2, CEACAM1, GCLM, ADAM12, FOSL1, SLC22A3, MIB1,
MIR222, JUND, VEGFD, CYP4B1, RFC1, LZTS1, SPEN, CYP2B6, POSTN, HMGB3, VEGFC, POLB, GPR87, SNAP25, EFEMP1, TIMP1, MIR148A, NEK6, KPNA2, FLNA, SLC2A14, KDM6A, NECTIN4, BIRC3, RGS6,
UCA1, MMP9, FOSB, ATP5F1D, XAF1, MIR126, GNAS, ISG15, LTB, S100A8, LIG1, KRT14, CTTN, TOP2A, CETN1, WASF3, MCTS1, IL2, CDC20, DROSHA, BIRC5, COL18A1, IFNG, CD24, MAPK14,
TEX19, NLRP2, BRCA2, BCLAF1, SDS, LPA, RTRAF, CD40LG, CXCR4, SETD6, ST3GAL1, FOXO1, CREB1, CBX8, KLK13, AHR, TFRC, MED30, DHRS9, IL24, SLC38A3, MIR186, MUC2, PTMA, ZNF35,
NRG1, S100B, FGFR2, THBD, MCPH1, FOXO4, PTGS1, ACKR3, MIR183, HAS2, IL17A, NOTCH2, XRCC1, IFNAR1, SLCO6A1, AKR1C3, SHBG, PIGU, FUT1, CA2, NR3C2, ITIH5, MIR139, ERCC5, MYLIP,
SUFU, MIR29C, RARB, CD80, SLC7A11, SLC31A1, SPAG9, UBIAD1, IL5RA, NAT1, SCD, OIP5, MUC1, PEMT, PXN, PAX6, PDIA6, MTSS1, LGALS3, PPIG, MIR301B, TAGLN2, PAQR3, RASSF7, MAP4,
AGTR2, FANCL, LYPD4, TRPV1, CXCL12, CLMB, KRT7, MAPK7, CXCL10, LINC00312, CDK2, GLIPR1, BCL2L14, TP73, SLC12A7, AXL, POLI, STMN1, TCF21, CPQ, PHB1, ERCC4, SYT1, WNT5A, IFNB1,
MIR204, RMC1, FGF2, NQO1, SREBF2, KDM4B, MAGEA3, RAB27A, HGF, ING5, CASP3, CD47, XRCC6, DLG5, TRAF6, CASP8, MIR1236, ERBB3, TFPI, CDK1, MAP2K1, CIB2, SLC26A6, ARID1A, NRP1,
ST6GAL1, KDR, SARDH, NR1I2, TEAD1, MIR34A, PSG2, DHDDS, TLX3, TLNRD1, GZMB, ENO2, ZNF165, EPCAM, DAB2, MIR192, PTBP1, SRM, MIR451A, CIB1, IFNAR2, SOX4, UHRF1, HSD3B2, MMP1,
ANXA2R, ERBB2, ID4, NELL1, ADAM10, MIR433, CXCL8, MIR197, USP28, EIF3A, CDH16, AGR2, MIR363, LAMC2, BDNF, CAV2, DAB1, TNFRSF10A, MMP10, EIF5A2, MIR449A, TERT, TRIM24, MIR214, UVRAG,
BCAN, CCNE1, LY6K, MARCKSL1, TRIM29, PTK2B, MIR608, FBXW7, HSPB1, SDC1, CFTR, FSIP1, ASXL2, IL4, SLC11A1, XYLT2, IL27, CD44, IL6R, MIR409, MTHFR, ROCK1, DNMT1, KMT2D, SLC12A9,
CD14, CASP9, CMTM8, PHLPP2, GLYAT, MPG, NUPR1, KRT6A, RAB27B, SSRP1, ALKBH2, AMFR, CKAP4, NOS3, PIK3CA, KISS1, FGF1, FGF4, MIR10B, AGL, MTOR, HIC2, AS3MT, MSR1, SERPINE1,
PCNA, VIM, ADAM9, POR, MUC5B, RAD51, RIT1, MIR96, HSP90AA1, NCOR1, EIF3B, DLL4, MMP3, ABCC2, SOX11, PDC, RUNX3, GSN, EGFR, BRAF, DEK, APOBEC3B, JUNB, GUSB, YAP1,
TP63, HMOX1, CDKN1A, MIR210, TYMS, GPNMB, RAC1, EDN1, MIR17, GNB4, SPINT1, BRCA1, NAIP, LAMA2, CCN3, ADH1B, EEF1B2P2, ERBB4, SPINK1, SOX10, PPM1D, S100A4, BAMBI, SATB1, RAB25,
LOXL4, MT1A, KIF20B, ACTR1B, ZBTB7A, SOX2, MIR558, APRT, CLIC3, MIR100, MAP2K7, TRPM7, MMP13, IGF1, PSIP1, UGT1A7, ALKBH1, XRCC4, SULT1A1, OMA1, CYP2E1, HDAC4, BGN, CA9, LMX1A,
TBC1D9, MIR205, GSTZ1, KMT2A, MIR152, LIG3, LASP1, GAS5, NXT1, EGF, MIR18A, MIR582, RELA, PRRC2C, CCNB1, RHOC, LTB4R, MDC1-AS1, IRAK1, SRA1, DKK3, ETS2, MIR5195, CTCF, HTRA1,
ACP3, INPP4B, TXNIP, HOXA9, STAT3, MIR30A, FAS, PDPN, WWOX, CD27, FOS, MKI67, BHLHE22, ELAVL3, ABCB1, HSPB3, KIDINS220, RARRES1, MUC7, AMACR, BRMS1, ADM, MDM2, CADM1, FSD1,
VHL, POLD1, MSH6, TLR3, PIK3R1, BTG2, COL5A2, LGALS1, ADH1C, ERCC1, SFRP1, NBN, CUL3, SERPINB5, USP22, TNFRSF10B, HDAC2, RHOA, HOXA1, NRSN1, RGS2, PODN, OPCML, SLC38A6, DCLK1,
ZMYND10, CHD6, GATA4, IL10, MPO, LIAT1, NRAS, MIR200C, FGFR4, CDR1-AS, HMGN5, CHPT1, GADL1, FBXW8, KAT5, MIR27B, MIR137, VDR, DEFB4B, CEP55, HOXB5, ACTB, MSH2, RING1, ALKBH3,
STAG2, RNF8, PYCARD, UNC5C, DNMT3A, ZEB1-AS1, NTNG2, AKT2, HSPA4, PRECSIT, CDH1, TNFSF10, NUDT6, AADAC, RBP1, MYLK, FGFR1, FBLN5, MIR143, SEMA6A, TOP3A, KDM3A, TRIM27, MIR493, CDKN1B,
CALR, MRE11, MIR19A, MIR133B, CALCR, PRKDC, MMP11, UMPS, XIAP, AKR1A1, DAB2IP, UGT1A, MMP14, XRCC5, TTK, COP1, SLC2A3, XRCC2, EDIL3, CMA1, CCNE2, COL1A2, ID1, DAP, GDF15,
CCND1, DSTN, MIR663B, PAK5, VAX1, MAP3K7, IFNA13, GSTA1, IL10RA, GSTT1, GOLPH3, TIMM8A, DEPDC1, DDX39A, CCR2, SLC16A1, TPO, PSCA, CCL2, AGT, IL5, AOC1, MIR145, URGCP, FZD8,
HES1, MYC, ITPR3, IL20, GADD45A, STAT1, VWA3A, CD86, ZNF154, DCC, HEPACAM, POU5F1, MIR199A1, STK11, ABCB6, RB1, TBPL1, GEM, SUZ12, IMP3, NF2, PNP, CCNA1, ATR, CENPU,
LGALS7B, NCOA3, XIST, MAP3K5, SLC16A10, PSEN1, NNMT, RPS6KB1, MIR146A, NHERF2, MIR576, RHOBTB2, FGF3, CD200, KRT20, TLR9, FN1, CREBBP, SLC16A4, HOXC9, OR8S1, GSTO2, MIR140, MCM7, PARP1,
SAI1, LGALS7, IGFBP3, RALBP1, AGTR1, PABPC1, E2F3, LIAS, CHGA, E2F4, PCAT1, E2F1, SOD2, HPR, NAT2, NT5E, PPM1A, DMTF1, GSTK1, ELAVL2, FST, SKP2, CALHM1, BICDL3P, CLPTM1L,
SIRT7, GDE1, CRIPTO, SMAD4, CBLIF, RXRA, TNF, IGFBP5, HOXB13, AURKA, MIR21, VEGFB, CREB3L1, ZNF224, ALDH2, SMAD2, FBLN1, NMU, LRP6, PIK3CG, PTK2, HDAC9, TGFBR1, ADAM15, NFKB1,
KNG1, CXCL5, DEFB4A, RIMS2, HLA-DOA, ERCC6, CCNJ, CDKAL1, MT3, PLK1, HLA-DPB1, PROM1, MIR452, MIR195, HMGB1, LOXL1, ZEB2, FSD1L

Gene set: Malignant neoplasm of urinary bladder
